# amino acid transmembrane transport

Organism: Homo sapiens
Source: miEAA, miRPathDB GO Biological process mature

microRNAs (1):
- hsa-miR-30a-5p
